GO term: protein catabolic process
Species: Bos taurus
Database: Gene Ontology annotations
Description: The chemical reactions and pathways resulting in the breakdown of a protein by the destruction of the native, active configuration, with or without the hydrolysis of peptide bonds.
Identifier: GO:0030163
Synonyms: cellular protein breakdown; cellular protein catabolic process; cellular protein catabolism; cellular protein degradation; protein breakdown; protein catabolism
Parent terms: is a macromolecule catabolic process; is a protein metabolic process
Child terms with annotated genes: protein quality control for misfolded or incompletely synthesized proteins (21); glycoprotein catabolic process (32); protein catabolic process in the vacuole (7); proteasomal protein catabolic process (338); modification-dependent protein catabolic process (447); mitochondrial protein catabolic process (5); lipoprotein catabolic process (5); chaperone-mediated autophagy (2); protein catabolic process at synapse (1); insulin catabolic process (3)
Aspect: biological process
Further genes annotated only to more specific terms: 519
Evidence codes: IBA biological aspect of ancestor; IEA electronic annotation; ISS sequence or structural similarity

Genes annotated directly (9):
- UCHL3 (ubiquitin C-terminal hydrolase L3): involved in, IBA; IEA
- AFG3L2 (AFG3 like matrix AAA peptidase subunit 2): involved in, ISS
- CLPP (caseinolytic mitochondrial matrix peptidase proteolytic subunit): involved in, ISS; IEA
- IDE (insulin degrading enzyme): involved in, IEA; ISS
- RNF123 (ring finger protein 123): involved in, IBA; IEA
- GZMO (granyme O): involved in, ISS
- LGMN (legumain): involved in, IEA; IBA; ISS
- CAPN3 (calpain 3): involved in, ISS
- CLPX (caseinolytic mitochondrial matrix peptidase chaperone subunit X): involved in, IBA; IEA

Genes annotated directly: involved in, IEA (46):
A0A3Q1LX83, ADAMTS12, BLOC1S2, CASP3, CASP7, CBLC, CHEK2, CUL2, CUL3, DDI1, DDI2, DENND3, FAP, GBA1, KLHL2, LONP1, LONP2, LRSAM1, MDM2, MMP14, MMP3, NOTCH1, NQO1, PDLIM2, PSMA1,
PSMA2, PSMA3, PSMA4, PSMA5, PSMA6, PSMA7, PSMA8, PSMB10, PSMB11, PSMB2, PSMB3, PSMB4, PSMB5, PSMB6, PSMB8, PSMB9, STUB1, TRIM24, UBR1, UBR2, UTP25

Genes annotated directly: involved in, IEA; IBA (4):
CTSS, PSMB7, PSMB1, CTSK

Genes annotated directly: involved in, IBA (8):
UCHL1 CTSV PITRM1 ACR CTSB CTSZ CTSH CTSC
